Set: TNFR -> CREB/ELK-SRF Signaling
Species: Homo sapiens
Database: Enrichr library Elsevier Pathway Collection
Set type: genes taking part in a curated pathway
Resource: http://www.transgene.ru/disease-pathways/

Genes (40):
- CD40 (CD40 molecule)
- CD40LG (CD40 ligand)
- CREB1 (cAMP responsive element binding protein 1)
- DAXX (death domain associated protein)
- ELK1 (ETS transcription factor ELK1)
- ELK4 (ETS transcription factor ELK4)
- FAS (Fas cell surface death receptor)
- FASLG (Fas ligand)
- LTA (lymphotoxin alpha)
- MAP2K1 (mitogen-activated protein kinase kinase 1)
- MAP2K2 (mitogen-activated protein kinase kinase 2)
- MAP2K3 (mitogen-activated protein kinase kinase 3)
- MAP2K4 (mitogen-activated protein kinase kinase 4)
- MAP2K6 (mitogen-activated protein kinase kinase 6)
- MAP2K7 (mitogen-activated protein kinase kinase 7)
- MAP3K1 (mitogen-activated protein kinase kinase kinase 1)
- MAP3K5 (mitogen-activated protein kinase kinase kinase 5)
- MAPK1 (mitogen-activated protein kinase 1)
- MAPK14 (mitogen-activated protein kinase 14)
- MAPK3 (mitogen-activated protein kinase 3)
- MAPK8 (mitogen-activated protein kinase 8)
- MAPK9 (mitogen-activated protein kinase 9)
- MAPKAPK2 (MAPK activated protein kinase 2)
- MAPKAPK3 (MAPK activated protein kinase 3)
- RPS6KA5 (ribosomal protein S6 kinase A5)
- SRF (serum response factor)
- TNF (tumor necrosis factor)
- TNFRSF10A (TNF receptor superfamily member 10a)
- TNFRSF10B (TNF receptor superfamily member 10b)
- TNFRSF13B (TNF receptor superfamily member 13B)
- TNFRSF14 (TNF receptor superfamily member 14)
- TNFRSF1B (TNF receptor superfamily member 1B)
- TNFSF10 (TNF superfamily member 10)
- TNFSF13 (TNF superfamily member 13)
- TNFSF13B (TNF superfamily member 13b)
- TNFSF14 (TNF superfamily member 14)
- TRADD (TNFRSF1A associated via death domain)
- TRAF2 (TNF receptor associated factor 2)
- TRAF5 (TNF receptor associated factor 5)
- TRAF6 (TNF receptor associated factor 6)
